HSP90AA1
Homo sapiens, Enrichr library huMAP

Set type: proteins that physically interact with the named protein or belong to its complex
Resource: http://proteincomplexes.org/

Genes (46):
YBX1, RPS11, RPL13, RPL14, RPL36, RPS13, EEF1B2, RPS8, RPL7A, HADHA, RPL12, RPL8, BTF3, RPLP2, RPLP0, RPS23, RPL30, RPL9, RPS6, HSPA4, RPL23A, RPL27, RPL27A, RPL10L, ATP5F1A,
RPS3, RPS9, RPS15A, RPL23, RPL6, RPS3A, RPL4, RPS18, RPL18A, RPS20, RPL35, RPL21, RPL31, RPL19, RPL37A, RPS12, HSP90AB1, RPS16, FBL, RPL3, RPL10
